microRNA set: GO0016829 lyase activity
Species: Homo sapiens
Database: miEAA, miRWalk GO mature

microRNAs (18):
- hsa-miR-193b-3p
- hsa-miR-1301-3p
- hsa-miR-215-5p
- hsa-miR-16-5p
- hsa-miR-181a-5p
- hsa-miR-100-5p
- hsa-miR-192-5p
- hsa-miR-335-5p
- hsa-miR-615-3p
- hsa-miR-20a-3p
- hsa-miR-423-3p
- hsa-miR-1-3p
- hsa-miR-484
- hsa-miR-92a-3p
- hsa-miR-24-3p
- hsa-miR-652-3p
- hsa-miR-132-3p
- hsa-miR-128-3p
